Red blood cell (erythrocyte), Undefined
Homo sapiens, CellMarker 2.0

Cell Ontology: CL:0000232
Papers: Single-cell analyses and machine learning define hematopoietic progenitor and HSC-like cells derived from human PSCs. Blood 2020 (PMID 32614947)
Tissue: Undefined
Condition: normal

Marker genes (7):
- KLF1 (KLF transcription factor 1): experiment (PMID 32614947)
- PTPRC (protein tyrosine phosphatase receptor type C): reported as CD45; company (PMID )
- EPCAM (epithelial cell adhesion molecule): experiment (PMID 32614947)
- ITGAV (integrin subunit alpha V): reported as CD51; company (PMID )
- GYPA (glycophorin A (MNS blood group)): reported as CD235a; company (PMID ); experiment (PMID 32614947)
- MYC (MYC proto-oncogene, bHLH transcription factor): experiment (PMID 32614947)
- ITGB3 (integrin subunit beta 3): reported as CD61; company (PMID )
